# HOXB4 (homeobox B4)

Organism: Homo sapiens
Source: TFLink, small- and large-scale evidence

Targets (1022):
AARS2, AASDH, AATF, ABCC5, ABCF1, ABHD4, ABHD5, ABLIM2, ACAP2, ACAP3, ACKR2, ACSL1, ACTR3C, ACTR5, ACTR6, ACYP1, ADAT3, ADGRF4, ADI1, ADIPOR2, AFF4, AGPAT3, AGPS, AHCTF1, AHCYL2,
AHI1, AJUBA, AKT1S1, ALDH2, ALKBH2, AMER1, AMN, ANAPC13, ANAPC7, ANK3, ANKHD1, ANKHD1-EIF4EBP3, ANKRD40, ANKRD54, ANKS3, ANP32E, ANTXR2, ANXA2R, AP1M2, AP3B2, APH1A, APLF, APMAP, APPBP2, ARB2A,
AREG, ARHGEF19, ARID4A, ARMC10, ARMC8, ARMH4, ASAH2B, ASF1B, ASNS, ASPHD1, ATAD1, ATAD2B, ATF5, ATG2A, ATG3, ATN1, ATOSA, ATP1A3, ATP2B1, ATP5IF1, ATP5ME, ATP6V1D, ATP8B1, ATP8B3, ATXN2L,
AVL9, AXDND1, B3GALNT2, B4GALT2, B9D1, BAG5, BANP, BARHL1, BCL10, BCL3, BET1, BHLHE40, BLTP1, BMAL1, BORCS5, BRCA1, BRSK2, C10orf143, C11orf71, C11orf98, C12orf76, C14orf119, C19orf47, C1GALT1, C1orf52,
C21orf58, C2CD2L, C3orf52, C8orf44, CACNB3, CACYBP, CALR, CARNMT1, CC2D2B, CCDC107, CCDC134, CCDC142, CCDC148, CCDC163, CCDC186, CCDC191, CCDC24, CCDC90B, CCL20, CCNDBP1, CCNG1, CCNL1, CCSER2, CCT2, CD109,
CD320, CDC50A, CDC73, CDCA7L, CDCA8, CDK19, CDK6, CDKL3, CDKN1B, CDKN1C, CDPF1, CELSR3, CEMP1, CENPH, CENPQ, CEP57, CEP63, CEP70, CERS5, CFAP206, CFAP298, CFAP298-TCP10L, CFAP299, CFAP61, CFAP96,
CHCHD2, CHD1, CHID1, CHLSN, CHMP4C, CHP1, CHPT1, CIAPIN1, CIC, CIRBP, CKLF, CLDND1, CLHC1, CLIC1, CLRN3, CLTB, CMAS, CNOT1, CNOT10, CNPY2, CNTRL, COA8, COMMD8, COPB2, COPG1,
COQ10B, COQ4, COQ9, COX15, COX5A, COX7A2L, CPAP, CRAT, CREB1, CREB3L4, CREBL2, CRKL, CRNKL1, CS, CSAD, CSKMT, CSNK1G3, CTDSPL2, CTNS, CTSL, CUTA, CUTC, CYB5D1, CYB5R4, CYB5R5,
CYP39A1, CYP4F12, CZIB, DALRD3, DBP, DCP1B, DCTN2, DCUN1D3, DDI2, DDIT4, DDX27, DDX31, DDX41, DDX59, DEAF1, DERL2, DFFA, DGAT1, DHCR7, DHTKD1, DIP2B, DIS3, DLG2, DMAP1, DNAAF4,
DNAAF8, DNAJB12, DNM1, DPP3, DPP8, DPP9, DPY19L4, DRAM1, DRC9, DUSP28, DUT, DVL2, DYNC2I2, DYNLRB2, E4F1, EBP, ECI1, EDC3, EEF1AKMT1, EEFSEC, EFCAB7, EFL1, EFNA4, EHD1, EHD4,
EHMT1, EIF2AK4, EIF2B1, EIF2S1, EIF3F, EIF4A1, EIF4G1, EIF5, ELF2, ELMOD3, ELOVL1, ELOVL5, ELP2, EMC2, EMC6, EME2, EPDR1, EPHB3, EPHB6, EPHX2, EPRS1, ERCC5, ERH, ERI1, ERI2,
ERLIN2, ERMP1, ESR2, ETFA, ETNK1, EXD1, EXD2, EZH1, FAAP100, FAM114A2, FAM120AOS, FAM133B, FAM156A, FAM168A, FAM220A, FAM221A, FAM228B, FAM241B, FAM76B, FARSA, FASTK, FAU, FBL, FBXL12, FBXL13,
FBXL3, FBXL8, FBXO22, FBXO24, FBXO48, FBXW11, FDPS, FGFR1OP2, FICD, FIGNL1, FIP1L1, FIS1, FNDC3A, FOXP2, FTSJ3, FZD1, G3BP2, GANC, GARRE1, GARS1, GATA6, GATAD2A, GBA2, GCC1, GDAP2,
GDF9, GET4, GINS3, GLIPR1L2, GLRA1, GOLGA3, GOLGA5, GOLIM4, GOLPH3, GOSR1, GOSR2, GPAT3, GPATCH11, GPATCH8, GPNMB, GPR6, GSE1, GSPT1, GSTZ1, GTF2A1, GTF2B, GTF2H3, GTF3A, GTF3C4, GTPBP3,
GTPBP6, GTPBP8, H2AC11, H2AX, H2BC11, H2BC15, HACD3, HACE1, HACL2, HASPIN, HAUS8, HDAC4, HDGF, HDHD2, HEATR5B, HECTD1, HECTD4, HEMK2, HERC1, HES2, HEXA, HGH1, HILPDA, HK2, HMBS,
HMGCR, HMOX2, HNF4A, HNRNPD, HNRNPH1, HNRNPK, HOXA13, HSD17B6, HSP90AA1, HSP90AB1, HSPA6, HTR5A, HYAL3, IARS1, ID1, ID3, IDI1, IFIH1, IFT56, IFT74, IGF2BP3, IGSF9, IK, IL23A, IL4I1,
ILF3, IMMT, INTS13, IP6K2, IQCH, ISCU, ITGB3BP, IVD, JAK2, KALRN, KANK1, KANSL2, KAT14, KAT6B, KCNJ5, KCTD14, KDM1A, KDM3A, KDM6A, KGD4, KIAA0319L, KIAA0825, KIF26A, KLC4, KLF7,
KLRG1, KPNA4, KPNB1, KRR1, KRT7, KRT8, L3MBTL2, LAMTOR5, LARP4, LARS2, LCLAT1, LEMD2, LIAT1, LIG1, LIMCH1, LIN7C, LIN9, LMF1, LMLN, LPCAT3, LRBA, LRCH4, LRIG2, LRRC1, LRRC40,
LRRC49, LRRC8D, LRRFIP2, LSM5, LTK, LYRM1, LYSMD3, M6PR, MACC1, MAML1, MAN1A1, MAP2K5, MAP7, MAPDA, MAPK10, MAPK8IP2, MAPK8IP3, MARCHF3, MARVELD2, MAST4, MATCAP1, MATR3, MBOAT7, MCAT, MCM10,
MCOLN1, MCUB, MDH1, MECOM, MEF2D, MEMO1, METTL3, METTL4, MFAP3, MFSD8, MGAT1, MGAT4B, MICU2, MIS12, MITD1, MKRN1, MLXIP, MMACHC, MNX1, MORN2, MPND, MPV17L2, MRM1, MRPL13, MRPL30,
MRPL36, MRPL37, MRPL43, MRPL46, MRPL49, MRPS11, MRPS27, MRPS31, MRPS34, MRRF, MRS2, MSH5, MTA2, MTBP, MTHFD1L, MTHFS, MTMR11, MTMR9, MUC1, MVD, MXD3, MYC, MYL12B, MYL5, MYO15B,
MYO9B, MYORG, MZT2A, NAA38, NAA80, NACA, NADK, NAGA, NAMPT, NARF, NASP, NAT10, NBR1, NCDN, NCKAP5L, NCOA7, NDC80, NDFIP1, NDUFA2, NDUFA5, NDUFAF3, NDUFV1, NDUFV3, NEK9, NEMP1,
NET1, NFAT5, NFE2L2, NISCH, NLE1, NME9, NMRAL1, NOC3L, NOD1, NOD2, NOL3, NOL7, NOXA1, NPM3, NPY1R, NR2C1, NR4A3, NRL, NSD1, NSL1, NUDC, NUDT3, NUDT4, NUDT4B, NUP214,
NUP62, NUP85, NUP88, NWD1, NXF1, OARD1, OAT, OAZ2, ODAD1, OGDHL, OGFRL1, OSBP, OSBPL10, OSER1, PABPN1, PAN2, PANK2, PANK3, PARP2, PCBP2, PCCB, PCLAF, PCNT, PCYT1A, PDCD10,
PDCL3, PDE4C, PDE8A, PDK1, PDXDC1, PET100, PET117, PEX14, PFKFB4, PGAM5, PGS1, PHF13, PHF19, PHF3, PIAS1, PIBF1, PIGP, PIP4K2B, PKM, PKP4, PLAA, PLBD1, PLD1, PLD3, PLD6,
PLEC, PLEKHA6, PLEKHO2, PLK3, PLOD3, PLS1, PNKP, PNPT1, POLA2, POLDIP3, POLG, POLH, POLR1A, POLR1B, POLR1C, POLR2H, POLR3D, POM121, POMT2, POP5, PPA1, PPCS, PPIL2, PPM1D, PPM1F,
PPP1R14B, PPP1R37, PPP2R3C, PPP2R5A, PPP2R5B, PPP2R5C, PPP4R1, PRH1, PRIM1, PRKAG1, PROKR1, PROM1, PRORP, PRPF40B, PRR4, PSD, PSMA2, PSMB1, PSMC5, PSMD6, PTMA, PTPA, PTPN12, PTPN13, PTPN4,
PTRH2, PURA, PUSL1, PYCR2, PYGO2, QTRT2, R3HDM4, RAB27B, RAB35, RAB40C, RACK1, RAD1, RAD51C, RARRES1, RASGEF1B, RASSF6, RAVER1, RBBP9, RBM18, RBM22, RBM33, RBM4, RBM47, RBM7, RC3H2,
RCHY1, RCN1, REEP4, REEP5, REL, RETREG3, RETSAT, REV3L, REXO5, RFX1, RGS2, RHEB, RHOF, RIN1, RLIG1, RMDN2, RMI1, RNASEH2C, RNF115, RNF14, RNF19A, RNF216, RNF44, RNH1, RNPEP,
RPAIN, RPAP2, RPL17, RPL17-C18orf32, RPL27, RPL7L1, RPL9, RPLP1, RPN1, RPS15, RPS18, RPS20, RPS27A, RPS4X, RPS6KL1, RPS8, RRM1, RRM2B, RRP15, RTCA, RTEL1, RTEL1-TNFRSF6B, RTN4, SACM1L, SAE1,
SAMD4B, SAMTOR, SAP18, SARM1, SART1, SART3, SAXO2, SAXO5, SAXO6, SAYSD1, SCAF11, SCAI, SCAMP4, SCAMP5, SCARB1, SCP2, SDCBP, SDCBP2, SEC24A, SEC63, SECISBP2, SEH1L, SERTAD3, SETD5, SETDB1,
SEZ6L2, SF3B6, SGF29, SH2B2, SH2D3A, SH3RF2, SHISA5, SHROOM1, SIL1, SIN3A, SIVA1, SLC12A9, SLC16A10, SLC25A39, SLC25A40, SLC25A45, SLC25A6, SLC27A3, SLC2A13, SLC35A3, SLC35A5, SLC35B3, SLC35B4, SLC39A1, SLC39A6,
SLC39A9, SLC50A1, SLC52A3, SLC9A4, SLTM, SMAD7, SMARCA2, SMARCD2, SMG7, SMOX, SMPDL3A, SMTN, SNAPC3, SNRNP40, SNRNP70, SNRPE, SNX13, SNX27, SNX33, SOCS2, SOD2, SOS1, SP2, SPAG7, SPAG9,
SPAST, SPATA7, SPATS2, SPNS1, SPOP, SPPL3, SQSTM1, SREBF2, SRSF11, ST20, ST3GAL3, STAP2, STARD3, STAT1, STAT2, STAU1, STEAP2, STK17A, STK25, STK40, STMN3, STOML2, STPG1, STX4, STXBP3,
STYX, SURF1, SURF2, SURF6, SVOP, SWSAP1, SYBU, SYNGAP1, SYNJ1, SYNRG, TAF1B, TAF6, TARS1, TAS2R14, TATDN3, TAX1BP3, TBC1D17, TBC1D22A, TBC1D5, TBC1D7, TBP, TBX6, TCP11L1, TESK1, TET2,
TEX14, TEX264, TFCP2, THAP2, TICRR, TIMELESS, TIMM44, TIMMDC1, TJP2, TK2, TLL2, TM9SF1, TMEM126B, TMEM131, TMEM14C, TMEM217, TMEM223, TMEM263, TMEM266, TMEM39B, TMEM52, TMEM62, TMEM65, TMEM80, TMOD3,
TNFRSF1A, TNFSF9, TNPO2, TOB1, TOR1AIP1, TP53BP1, TPD52L2, TPM1, TRADD, TRIM52, TRIM56, TRIP11, TRIP4, TRIP6, TRIT1, TRMT13, TRMU, TRPC4AP, TRPM7, TRUB2, TSEN34, TSR3, TSSC4, TST, TTBK2,
TTC1, TTC22, TTC3, TTC31, TTLL1, TUBG1, TUBGCP6, TULP3, TUT1, TWNK, TXN, TYMS, TYW2, TZMP1, UACA, UBE2B, UBE2G2, UBE2W, UFSP2, UIMC1, ULK3, ULK4, UNC13D, UNKL, UQCRQ,
USF1, USP19, USP2, USP40, USP54, VILL, VKORC1, VMP1, VPS52, VRK2, VRK3, WAC, WAPL, WASHC4, WBP2, WDFY3, WDPCP, WDR26, WDR27, WDR37, WDR4, WDR6, WRAP73, WWOX, XAB2,
XPO1, XPO5, XPO7, XYLB, YAP1, YARS2, YIPF3, YKT6, YTHDC1, ZBTB11, ZBTB35, ZBTB45, ZC2HC1C, ZCCHC17, ZDHHC12, ZDHHC5, ZFP90, ZHX1, ZHX1-C8orf76, ZMAT5, ZMYM6, ZMYND12, ZNF180, ZNF184, ZNF335,
ZNF346, ZNF398, ZNF410, ZNF473, ZNF497, ZNF561, ZNF584, ZNF598, ZNF608, ZNF629, ZNF641, ZNF684, ZNF687, ZNF696, ZNF713, ZNF740, ZNF777, ZNF860, ZNHIT1, ZSCAN26, ZSWIM9, ZWINT
